# SUDHL6_HAEMATOPOIETIC_AND_LYMPHOID_TISSUE

Organism: Homo sapiens
Source: Harmonizome dataset CCLE Cell Line Proteomics
Set type: cell line
Association: gene-cell line associations by differential expression of genes across cell lines
Measurement: protein expression by mass spectrometry

Diffuse Large B-Cell Lymphoma, NOS cell line (Cancer Cell Line Encyclopedia)

Genes (359):
EEF1AKMT1, NEDD4, MUL1, TSKU, CD59, MRPL51, SCN11A, EXOC6B, HNRNPU, ARHGAP39, PTTG1IP, MRPS15, AFAP1, COL8A1, GOLT1B, UCK2, BCL11B, KIAA0319L, HSD11B2, IFI27L2, GPANK1, LLPH, RRS1, C1orf198, MARVELD2,
DPYSL3, TNFRSF10A, SLC35B2, LIN28B, KLHDC4, PLEKHB2, REEP5, HPSE, TCEA2, TAF2, DNAJC11, PALLD, TMEM132A, NDUFAF4, YAP1, EXOSC1, P4HA1, NRBP2, SLC35C1, LRP6, SLC20A1, KIFBP, CFL2, DNMT1, RNF7,
UBTF, PCBP1, FABP7, ARID4A, SNX7, CEP170B, GTF3C3, NOM1, TECR, SNRNP70, EBAG9, SRRM1, CACYBP, FAT4, SERINC1, TRIM11, UBLCP1, KRT17, ARHGAP29, FHL2, RAB30, ALG1, FGD4, PPA2, ZMYND11,
L1CAM, IMMT, ECI2, PPM1G, COL1A1, KCTD15, FASN, DHX32, CERS5, GSTO1, PGM2L1, JADE1, TSPAN13, NUDT14, SLC43A2, CENPE, HNRNPA3, MED23, PI4KAP2, ABCC4, SLC16A2, TUBB4B, GSS, DYNC1H1, RPL17,
PSMB9, UTP25, WDR82, DNAJC1, FGFRL1, POLR1E, SPTBN1, DLG5, MAT1A, ZDHHC6, PRPF31, IQGAP3, KIF13B, JAG1, MLF1, SDHAF3, SLC35E1, TMEM43, ING4, ALG5, H1-2, SRPK2, GULP1, HDIP1, YIPF6,
EXD2, ZC3HAV1, CHAF1B, TAMM41, VEZF1, STS, SCAPER, SH3D19, BCAS1, PKD2, HOXB9, MTRES1, DHCR24, STMN3, CDPF1, LPCAT2, RPL4, GNL2, AIP, MAP4K3, IGSF3, PICALM, CTSB, YY1, APOL2,
ZCCHC7, BOD1L1, DSTN, BCAT2, CCDC57, MTFR2, ACTMAP, ATP5MF-PTCD1, ACSS3, SLC39A8, ADAM15, DMXL2, RACGAP1, METTL17, DENND10, ANKK1, SNCG, RPL22L1, HSP90AB1, HNRNPF, TOMM70, WDR4, MEAF6, TUFT1, PGM3,
ELP1, GTF2I, PYCR2, HABP2, RAB10, NASP, RRP36, LETM1, FASTKD2, TBC1D10A, FAAP100, KDM5C, TMTC3, RETSAT, SEC23B, PPP4C, NECTIN4, RPL11, PHLDA2, FH, GNPTAB, MYO5B, ALKBH4, LPCAT1, SNRPF,
SYF2, ATG7, ITGA2B, ZNF445, S100A2, SERBP1, COX18, ZNF282, FKBP5, TARS2, MRPL40, HSD17B4, IPO9, GNA11, PAXBP1, PEPD, FRMD8, WWP1, TCEAL4, GLRX5, EEF1B2, ERRFI1, MYO5C, H2BC11, SEMA3A,
MAN1B1, ASAP1, NCOA2, NPM1, DAXX, ANAPC5, FOSL2, KARS1, RAB9B, BSDC1, TPR, VPS4B, IGFBP3, NRIP1, EIF4E2, ALCAM, PPP1R12B, DHODH, MRPL37, RFX7, AKAP13, TRAM1, HLA-C, MRPL50, DPP7,
TSEN15, NDUFAF7, DNAL1, CCDC137, GNPNAT1, SLC26A6, PALD1, SF3B2, P3H2, PCMT1, IGFBP7, WAPL, LRRFIP1, TMEM115, TDRD7, RALB, GPSM1, HELZ, SPINT1, TGFB1, FADS3, BPNT1, ACSF2, AKAP10, GLUD1,
SCRN1, TRPS1, OASL, SSB, PRKDC, PPP1R12A, TFDP2, FHIP2A, MAPK7, GET3, MED9, MAPDA, CALU, B4GALT5, USP30, SDHA, HPS6, DIDO1, CEMIP2, SP140L, PANX1, SOX2, ZNF511, PLAUR, ARL2,
PHRF1, CYP2S1, GPS1, GPHN, ICE1, MDC1, MAP3K2, H1-5, ZSCAN21, MGAT5, EFHB, NUCLEOLIN, CEP128, ILF2, GALC, PRDX2, EXOC6, TICAM2, TMED4, UBE3C, S100A6, DDIT3, MYH10, ZMAT2, SLC38A10,
SMU1, ENTPD6, RPLP0, THNSL1, VAMP8, SPAG1, WDR75, TIMMDC1, EWSR1, GPRASP2, DUS2, PPP1R8, SOD2, SULT2B1, TUBB2A, DNAJC6, MAPK14, SMIM7, TPM3, PLOD1, ZMYM4, MTHFD2L, MAP4K5, ANO6, PRKAA1,
FCHO1, MYL4, SACK1F, GSE1, HDGFL2, POGK, ZNF146, CDC73, NDUFS7

Link: https://depmap.org/portal/cell_line/SUDHL6_HAEMATOPOIETIC_AND_LYMPHOID_TISSUE
